2-methoxy-6-polyprenyl-1,4-benzoquinol methyltransferase activity
Sus scrofa, Gene Ontology annotations

Catalysis of the reaction: a 2-methoxy-6-all-trans-polyprenyl-1,4-benzoquinol + S-adenosyl-L-methionine = a 6-methoxy-3-methyl-2-all-trans-polyprenyl-1,4-benzoquinol + S-adenosyl-L-homocysteine + H+.

Identifier: GO:0008425
Synonyms: 2-polyprenyl-6-methoxy-1,4-benzoquinone methylase activity; 2-polyprenyl-6-methoxy-1,4-benzoquinone methyltransferase activity; coenzyme Q biosynthesis methyltransferase activity; coenzyme Q biosynthetic process methyltransferase activity
Parent terms: is a C-methyltransferase activity
Aspect: molecular function
Evidence codes: IBA biological aspect of ancestor; IEA electronic annotation

Genes annotated directly (1):
- COQ5 (coenzyme Q5, methyltransferase): enables, IEA; IBA
